Organism: Homo sapiens
Source: ChIP-Atlas target genes
Method: ChIP-seq peaks within 1 kb of the transcription start site, averaged over public experiments; at most 1,000 genes are listed

Genes ranked by mean peak score (28):
- OPLAH (5-oxoprolinase, ATP-hydrolysing)
- NDUFAB1 (NADH:ubiquinone oxidoreductase subunit AB1)
- ZSCAN31 (zinc finger and SCAN domain containing 31)
- NPAS4 (neuronal PAS domain protein 4)
- CLPX (caseinolytic mitochondrial matrix peptidase chaperone subunit X)
- NAGLU (N-acetyl-alpha-glucosaminidase)
- TBX6 (T-box transcription factor 6)
- STRIP1 (striatin interacting protein 1)
- UTP11 (UTP11 small subunit processome component)
- UBE3C (ubiquitin protein ligase E3C)
- MTRNR2L2 (MT-RNR2 like 2 (pseudogene))
- USP17L5 (ubiquitin specific peptidase 17 like family member 5)
- USP17L30 (ubiquitin specific peptidase 17 like family member 30)
- USP17L29 (ubiquitin specific peptidase 17 like family member 29)
- USP17L28 (ubiquitin specific peptidase 17 like family member 28)
- USP17L27 (ubiquitin specific peptidase 17 like family member 27)
- USP17L26 (ubiquitin specific peptidase 17 like family member 26)
- USP17L25 (ubiquitin specific peptidase 17 like family member 25)
- USP17L24 (ubiquitin specific peptidase 17 like family member 24)
- VDAC2 (voltage dependent anion channel 2)
- SEC14L1 (SEC14 like lipid binding 1)
- SEC24C (SEC24 homolog C, COPII component)
- TSLIG1 (tRNA splicing ligase complex subunit 1)
- RBBP4 (RB binding protein 4, chromatin remodeling factor)
- SUMO3 (small ubiquitin like modifier 3)
- DHX40 (DEAH-box helicase 40)
- STK40 (serine/threonine kinase 40)
- HTR5A (5-hydroxytryptamine receptor 5A)

Factor: IFI16 (interferon gamma inducible protein 16)
